Organism: Homo sapiens
Source: Enrichr library Rummagene signatures
Set type: gene sets mined from supplementary tables of open-access papers
Resource: https://rummagene.com/

Labelled up (63):
TPM2, NTN1, ATP5F1A, COX7C, DDOST, AKR1B1, CKM, ACADL, POLR1D, LYPLA1, MYH7, COX17, TPM3, RAMP1, ADSS1, TGFB3, CAV2, NME2P1, H2AZ1, CDH5, RPL22, PGAM2, FABP3, ATP5F1B, NDUFV2,
CA3, ATIC, RPSA, EIF4E2, ATP5PO, CKMT2, PLCD4, EPHX1, RAD23B, TUBA4A, RPS20, MEF2C, HSP90AB1, CTSB, CHST14, PLA2G7, NME2, STMN1, ARPC1B, RYR1, NUDT2, CACNG1, HSP90AB3P, CAV1, PTGS1,
ACADM, AMPD1, MYL11, CDKN1A, PSMB4, DCN, NME1-NME2, ATP6V1G1, ENO3, BIRC3, ACTN2, PSMB7, RPSA2

Gene set: PMC3102668-pone.0019774.s021.xls-LR2 Vs LR1-up Regulation-Human Gene
Study: PMC3102668
